Disease: Kidney Failure, Chronic
Species: Homo sapiens
Database: DisGeNET, all sources
UMLS: C0022661
Class: Disease or Syndrome

Score 0.3 or more (57):
- ACE (angiotensin I converting enzyme)
- CCL2 (C-C motif chemokine ligand 2)
- TGFB1 (transforming growth factor beta 1)
- ADIPOQ (adiponectin, C1Q and collagen domain containing)
- HAMP (hepcidin antimicrobial peptide)
- CYBA (cytochrome b-245 alpha chain)
- ADIPOR1 (adiponectin receptor 1)
- CYBB (cytochrome b-245 beta chain)
- SERPINE1 (serpin family E member 1)
- RELA (RELA proto-oncogene, NF-kB subunit)
- ACAT1 (acetyl-CoA acetyltransferase 1)
- CAT (catalase)
- CBR1 (carbonyl reductase 1)
- HMGCR (3-hydroxy-3-methylglutaryl-CoA reductase)
- SREBF2 (sterol regulatory element binding transcription factor 2)
- ALB (albumin)
- CRP (C-reactive protein)
- EPO (erythropoietin)
- IL6 (interleukin 6)
- MYH9 (myosin heavy chain 9)
- TNF (tumor necrosis factor)
- IGF1 (insulin like growth factor 1)
- NOX4 (NADPH oxidase 4)
- RETN (resistin)
- CYP2B6 (cytochrome P450 family 2 subfamily B member 6)
- HMOX1 (heme oxygenase 1)
- PAX2 (paired box 2)
- PPARA (peroxisome proliferator activated receptor alpha)
- PTGS2 (prostaglandin-endoperoxide synthase 2)
- APRT (adenine phosphoribosyltransferase)
- CD68 (CD68 molecule)
- CPT1A (carnitine palmitoyltransferase 1A)
- CYP2C19 (cytochrome P450 family 2 subfamily C member 19)
- GUCA2B (guanylate cyclase activator 2B)
- LRP2 (LDL receptor related protein 2)
- NFKB1 (nuclear factor kappa B subunit 1)
- NGF (nerve growth factor)
- DNAJB11 (DnaJ heat shock protein family (Hsp40) member B11)
- ABCA1 (ATP binding cassette subfamily A member 1)
- AGTR1 (angiotensin II receptor type 1)
- SCARB1 (scavenger receptor class B member 1)
- HBEGF (heparin binding EGF like growth factor)
- FABP1 (fatty acid binding protein 1)
- FASN (fatty acid synthase)
- MSR1 (macrophage scavenger receptor 1)
- NOS3 (nitric oxide synthase 3)
- PTH (parathyroid hormone)
- PTGS1 (prostaglandin-endoperoxide synthase 1)
- SLC34A1 (solute carrier family 34 member 1)
- SLC22A2 (solute carrier family 22 member 2)
- SREBF1 (sterol regulatory element binding transcription factor 1)
- FGF23 (fibroblast growth factor 23)
- KL (klotho)
- ABCG1 (ATP binding cassette subfamily G member 1)
- GTPBP4 (GTP binding protein 4)
- MLXIPL (MLX interacting protein like)
- NCF1 (neutrophil cytosolic factor 1)

Score 0.1 to 0.3 (180):
IL1B, CCR5, EDN1, HAVCR1, MTOR, HP, NFE2L2, NOS1, BCL2, EPOR, ICAM1, LCAT, CCL5, BGLAP, CLU, NR3C1, OPA1, ABCB1, PLAU, RNLS, MFN1, ADIPOR2, SLC19A3, NAT2, AGTR2,
ARG2, BNIP3, C6, ABCC2, CYP1A1, DDC, NQO1, DRD1, F2, NR4A1, INSR, IRS1, LIPC, LPL, OLR1, PCSK2, PGF, PTGER4, SHH, SLC19A1, TERT, UMOD, VCAM1, XDH, SOAT2,
APOL1, BECN1, DGAT1, ABCC3, KEAP1, DNM1L, SLC19A2, POSTN, LPIN1, IL20, FIS1, DGAT2, SLC46A1, CST3, NPHS1, AFF3, SDCCAG8, GCKR, RREB1, AOC1, ACADL, ACADS, ADCY8, AGT, C9,
MYRF, TMEM258, CALM2, CPS1, CRH, DAB2, DACH1, DPEP1, DSCAM, GATM, CFH, IGF2R, IL10, INHBC, KCNQ1, FADS1, LPA, LPP, MTHFR, NFATC1, NFIC, PKD1, PKD2, PRODH, PTPRN2,
REN, RPN1, ATXN2, SLC6A13, SLC22A1, TFDP2, TLL1, VDR, VEGFA, NPHS2, PIP5K1B, DNAH17, NAT8, PKD2L1, DLGAP2, MMP20, FADS2, ABCG2, RAPGEF5, RGS14, NFAT5, SLC7A9, WDR37, PDZRN3, PDXDC1,
SIPA1L3, LARP4B, SYNE2, DIANPH, LRIG1, CDON, PRKAG2, SFMBT1, LUC7L3, BCAS3, ELOVL2, SLC47A1, SLC2A9, SHROOM3, IGAN1, SLC13A3, AFG2B, FTO, CERS4, MYO19, KIRREL2, L3MBTL3, GJA10, PLXDC2, SLC22A16,
LRSAM1, IDI2, UBE2Q2, ZNF618, SLC25A26, THEM4, NTAN1, AQP4-AS1, TMEM229B, SLC30A8, ALMS1P1, PDILT, SLC16A9, THSD7A, WDR72, TRIM49B, OTOGL, ASPG, C12orf75, LINC01721, CCSER1, ZAR1L, LINC00624, MIR1908, LINC01723,
RNF32-DT, HOXD-AS2, LINC01804, LINC02284, LINC02188

Score below 0.1, mostly text-mined (590):
GLA MPO COL4A3 ESR1 B2M IL1RN IL4 HLA-DRB1 IL1A MMP9 ACTN4 APOE GCG GLP1R GSTM1 GSTT1 HGF HLA-A IFNG CXCL8 KLK1 LCN2 ENPP1 PPARG SELE
ERAL1 SLC17A5 COPD AGER CASR COL4A4 CCN2 CX3CR1 DPP4 EGFR FN1 HIF1A CD46 MMP2 MUC1 PON1 PTHLH SLC5A2 SPP1 FGF21 SOST EHMT1 CNDP1 RBM45 SLCO6A1
OR10A4 GSTK1 ABO ADD1 AHSG APOA1 APOB AVP BMP7 CD40 COL4A5 CRHR1 CYP3A4 DECR1 F3 FCGR3A FCGR3B GSTP1 KNG1 LEP NOS2 NPY NPHP1 MAPK1 PRTN3
PVT1 SLC12A3 TLR4 TRPC6 VWF CABIN1 CD2AP MCTP2 INF2 CFHR5 MIR499A ZGLP1 LINC02210-CRHR1 ADA ADM AGXT KLK3 ARSA BDKRB2 BMP2 CAPG CD14 CD28 CHGA COL1A1
COX8A CRHR2 CSF2 CTNNB1 CYP2D6 DIO1 EFNB2 EPHB2 ETF1 GABPA GIP GNB3 GPT GPX1 GSTM2 GUCA2A HLA-B HLA-G IFNA1 IFNA13 IL2 IL2RA CXCR2 IL17A ISG20
KIR3DL1 KLKB1 LDLR LGALS3 MBL2 MEN1 MGP TNFRSF11B PAPPA PIK3CA PIK3CB PIK3CD PIK3CG PTX3 S100A10 CXCL12 SELP SLC3A1 SLC4A1 SLC9A3 SOD2 HNF1B TFPI TLR2 TNNI3
TP53 UCP2 XRCC1 CUBN HBHR MTRF1 KLK4 C1QL1 ADAMTS13 SMUG1 NPHP3 INVS FOXP3 EXOSC3 WNT4 CHDH RGMA PDXP CXCL16 APOL3 NT5C1A NLRP3 BTBD9 CLDN19 PCSK9
FRMD3 MIR122 MIR146A MIR29B1 MIR29B2 HNP1 CCR2 ACACA ACHE ACP5 ACTB PARP1 ADRA1D ADRA1B ADRA1A ADRB2 AFP JAG1 ALDH2 ALK ALOX5 AMBP ANXA5 APC APEX1
AQP2 ARNT STS ASS1 ATM ATP12A ATP4A ATP5PF ATR BDKRB1 BDNF BMP4 BRCA2 C3 CASP3 CAV1 RUNX2 RUNX3 CD19 CD27 CD80 TNFRSF8 CD36 ENTPD1 CD40LG
CD59 CD151 CDH13 CHI3L1 ERCC8 CLCN5 CLCNKB CLTC CCR1 CCR3 CCR4 CCR6 CCR7 ACKR2 COL4A1 COL4A2 COL11A2 CPD CPOX CPT2 CR1 CREB1 CRK MAPK14 CSH1
CSH2 CTLA4 CTSS CYP3A5 CYP11B2 CYP24A1 DBP DMD DNASE1 ATN1 ECE1 EDN3 EDNRA EGF ELANE EPAS1 ERBB4 F5 F10 FABP4 FANCD2 FBN2 FCAR FCN1 FGB
FGF2 FGF13 FOXO3 FLOT2 FLT1 FOLH1 GAD1 GALNT3 GEM GFRA3 GGT1 GH1 CBLIF GLB1 GNAO1 GNG7 GOT2 GRN GSN GSTA1 GYPA HDAC1 HDAC2 HFE CFHR1
HLA-DQA1 HLA-DQB1 HLA-DQB2 HNF4A HSD11B1 HSD11B2 HSPA9 ID2 IGFBP1 IGFBP3 IGHA1 IL4R IL18 INS INSRR ITGA2B KCNJ1 KCNMA1 KIR2DS1 KIR3DL2 KIR3DS1 KTN1 LBP LHCGR LIG4
LIMK2 LMNA LMX1B LTB LUM EPCAM SMAD3 MCAM SMCP DNAJB9 MEFV MEIS1 MEST MET MFAP1 MIF NR3C2 MMP1 MTM1 MTR MUTYH NPPB ODC1 OGG1 P2RX7
CNTN3 SERPINA1 PLA2G1B PLA2G2A PLCL1 PLP1 POMC POR PRKAA1 PRKAA2 PRKAB1 PRKCB PRKD1 MAP2K5 PSEN1 PSMA6 PTGDS PTH1R PTPRF RAC1 MOK RARRES2 RBBP4 RBP4 RET
RNASE2 RNASE3 RTN1 S100A4 S100A9 SAA1 SCT CCL14 CCL15 SELL SGK1 SHBG SHC1 SLC6A3 SLC9A1 SLC9A5 SMARCA2 SMARCA4 SMARCB1 SOD1 SOX2 STAT1 STAT4 STAT6 SYT1
TAC1 TAP2 HNF1A TCF7L2 TCF21 TEAD1 TGFA TGFB2 TIMP1 TIMP2 TIMP3 TLR3 TNFRSF1A TNFRSF1B TPD52 TRAF6 HSP90B2P TRPS1 TTR SCGB1A1 UGT1A UROD VHL VIL1 VIPR1
BEST1 TRPV1 WIPF1 WNT1 WNT7B WT1 YWHAZ BSND ST8SIA4 AIMP2 TFPI2 WT3 PLA2G10 DHX16 RFXANK SCEL SOCS2 SELENBP1 SLC7A7 PCSK7 SLC33A1 MSC PTER CD163 PPIG
COX5A GRHPR GRAP2 PTGES RBM39 HDAC9 BMS1 SFI1 ELMO1 MAMLD1 OPTN CEBPZ ATP6AP2 ZMPSTE24 TNIP1 SLC9A6 AHSA1 SLCO1B1 CLDN16 HPSE CFHR3 MMP24 UTS2 DIDO1 NUP42
WDHD1 CHP1 SLCO2B1 KLRK1 TBC1D9 MCF2L TMEM245 IL17RA PRDX5 POU2F3 MGAT4C RNF19A POLDIP2 FOXD3 B3GAT1 TINAG HPGDS KLF15 HILPDA NXPH1 SMARCAL1 PLCE1 TRPV2 DCDC2 SIRT6
GHRL ARID4B TLR9 VUR CCHCR1 MIR4453HG EPB41L4B MOCOS RCBTB1 PPP6R3 WDR11 ATF7IP ZC4H2 ANKH CHPT1 ZMIZ1 KIDINS220 ZNF410 ACE2 ABCG8 GORASP1 P2RY12 IL25 WNK1 GRAMD2B
VKORC1 CORO7 TTC21B COQ8B SEMA6D PPP1R2C APOL4 ESPN SARNP KNSTRN HOGA1 DBA2 FBXO32 MTFMT NRG4 LYPD4 PTPRVP SIK1 PLB1 ERFE CREBRF RHOV RLS1 PRSS54 SPESP1
FNDC5 CASC2 SLC24A5 NEK8 BTBD8 SLC9C1 LINC00667 GOLGA6A MCIDAS ENHO MALAT1 IL31 C1QL3 SKOR1 PTX4 MIRLET7B MIRLET7C MIR142 MIR149 MIR192 MIR196A2 MIR19B1 MIR21 MIR214 MIR29A
MIR30C1 MIR30C2 MDD1 MIR133B MIR302B PLF KTWS MIR885 KIR2DS2 CD24 LINC00963 MICA KLRC4-KLRK1 MIR499B PGR-AS1
